Organism: Candida albicans SC5314
Source: Gene Ontology annotations
Aspect: molecular function
Evidence codes: IBA biological aspect of ancestor; IDA direct assay; IEA electronic annotation; IMP mutant phenotype

Genes annotated directly (1):
- NCB2 (negative cofactor 2 transcription regulator complex subunit): enables, IDA PMID:28383050; IMP PMID:21856931; IBA

Genes annotated directly: enables, IEA; IBA (4):
TFG1, SUA71, CAALFM_C110120CA, TBP1

Genes annotated directly: enables, IEA (7):
- CAALFM_C200220CA (transcription factor IIF subunit)
- CAALFM_C201490CA (TFIIH/NER complex subunit)
- CAALFM_C404120CA (TFIIH/NER complex subunit)
- CAALFM_CR02970CA (TFIIH/NER complex ATPase/helicase subunit)
- CAALFM_CR05560WA (TFIIH/NER complex subunit)
- KIN28
- TFA1 (transcription factor TFIIE subunit)

Genes annotated directly: contributes to, IBA (8):
TAF60, TSM1, CAALFM_C202500WA, CAALFM_C303930WA, CAALFM_CR04450CA, CAALFM_C503830CA, TAF10, TAF4

Genes annotated directly: enables, IBA (5):
- SUA72 (Sua72p)
- HFL2 (negative cofactor 2 transcription regulator complex subunit)
- CAALFM_C600640CA (TFIIH/NER complex subunit)
- TAF145 (Taf145p)
- TOA2

GO term: RNA polymerase II general transcription initiation factor activity
A general transcription initiation factor activity that contributes to transcription start site selection and transcription initiation of genes transcribed by RNA polymerase II. The general transcription factors for RNA polymerase II include TFIIB, TFIID, TFIIE, TFIIF, TFIIH and TATA-binding protein (TBP). In most species, RNA polymerase II transcribes all messenger RNAs (mRNAs), most untranslated regulatory RNAs, the majority of the snoRNAs, four of the five snRNAs (U1, U2, U4, and U5), and other small noncoding RNAs. For some small RNAs there is variability between species as to whether it is transcribed by RNA polymerase II or RNA polymerase III. However there are also rare exceptions, such as Trypanosoma brucei, where RNA polymerase I transcribes certain mRNAs in addition to its normal role in rRNA transcription.
Identifier: GO:0016251
Synonyms: basal RNA polymerase II transcription factor activity; general RNA polymerase II transcription factor activity; GTF2 activity
Parent terms: is a general transcription initiation factor activity
